# positive regulation of microglia differentiation

Organism: Bos taurus
Source: Gene Ontology annotations
Aspect: biological process
Evidence codes: IEA electronic annotation; ISS sequence or structural similarity

Any process that activates, maintains or increases the frequency, rate or extent of microglia differentiation, the process in which a relatively unspecialized cell acquires specialized features of a microglial cell.

Genes annotated directly (1):
- TGFB1 (transforming growth factor beta 1): involved in, IEA; ISS

Identifier: GO:0014008
Synonyms: positive regulation of microglial cell differentiation; up regulation of microglia differentiation; up-regulation of microglia differentiation; upregulation of microglia differentiation
Parent terms: is a regulation of microglia differentiation; is a positive regulation of macrophage differentiation; is a positive regulation of glial cell differentiation
Regulates: positively regulates microglia differentiation
